Gene list: PMC11328671-jitc-12-4-s003.pdf-447-ZNF560_ZNF560
Species: Homo sapiens
Database: Harmonizome dataset Rummagene Transcription Factor Associations 2026
Study: PMC11328671
Set type: transcription factor
Association: gene-transcription factor associations from automated text-mining of biomedical literature
Measurement: association by text-mining

Genes (54):
- ZNF561 (zinc finger protein 561)
- ZNF562 (zinc finger protein 562)
- ZNF563 (zinc finger protein 563)
- ZNF564 (zinc finger protein 564)
- ZNF565 (zinc finger protein 565)
- ZNF566 (zinc finger protein 566)
- ZNF567 (zinc finger protein 567)
- ZNF568 (zinc finger protein 568)
- ZNF569 (zinc finger protein 569)
- ZNF57 (zinc finger protein 57)
- ZNF570 (zinc finger protein 570)
- ZNF571 (zinc finger protein 571)
- ZNF572 (zinc finger protein 572)
- ZNF573 (zinc finger protein 573)
- ZNF574 (zinc finger protein 574)
- ZNF575 (zinc finger protein 575)
- ZNF576 (zinc finger protein 576)
- ZNF577 (zinc finger protein 577)
- ZNF578 (zinc finger protein 578)
- ZNF579 (zinc finger protein 579)
- ZNF580 (zinc finger protein 580)
- ZNF581 (zinc finger protein 581)
- ZNF582 (zinc finger protein 582)
- ZNF583 (zinc finger protein 583)
- ZNF584 (zinc finger protein 584)
- ZNF585A (zinc finger protein 585A)
- ZNF585B (zinc finger protein 585B)
- ZNF586 (zinc finger protein 586)
- ZNF587 (zinc finger protein 587)
- ZNF587B (zinc finger protein 587B)
- ZNF589 (zinc finger protein 589)
- ZNF592 (zinc finger protein 592)
- ZNF593 (zinc finger protein 593)
- ZNF594 (zinc finger protein 594)
- ZNF595 (zinc finger protein 595)
- ZNF596 (zinc finger protein 596)
- ZNF597 (zinc finger protein 597)
- ZNF598 (zinc finger protein 598, E3 ubiquitin ligase)
- ZNF599 (zinc finger protein 599)
- ZNF600 (zinc finger protein 600)
- ZNF605 (zinc finger protein 605)
- ZNF606 (zinc finger protein 606)
- ZNF607 (zinc finger protein 607)
- ZNF608 (zinc finger protein 608)
- ZNF609 (zinc finger protein 609)
- ZNF610 (zinc finger protein 610)
- ZNF611 (zinc finger protein 611)
- ZNF613 (zinc finger protein 613)
- ZNF614 (zinc finger protein 614)
- ZNF615 (zinc finger protein 615)
- ZNF616 (zinc finger protein 616)
- ZNF618 (zinc finger protein 618)
- ZNF619 (zinc finger protein 619)
- ZNF620 (zinc finger protein 620)
